# Hydroquinone

Organism: Homo sapiens
Source: Enrichr library IDG Drug Targets 2022
Set type: protein targets of a drug or compound
Resource: https://drugcentral.org/

Genes (11):
CA2, ACHE, CA3, CA13, CA1, CA14, CA12, CA5B, CA4, CA5A, CA9
